Low-density lipoprotein receptor-related protein 5 (LRP5)
Therapeutic Target Database, clinical trial target

Gene: LRP5
Synonyms: LRP-5; Low-density lipoprotein receptor-related protein 7; LRP-7
Function: Acts as a coreceptor with members of the frizzled family of seven-transmembrane spanning receptors to transduce signal by Wnt proteins. Activates the canonical Wnt signaling pathway that controls cell fate determination and self-renewal during embryonic development and adult tissue regeneration. In particular, may play an important role in the development of the posterior patterning of the epiblast during gastrulation (By similarity). During bone development, regulates osteoblast proliferation and differentiation thus determining bone mass. Mechanistically, the formation of the signaling complex between Wnt ligand, frizzled receptor and LRP5 coreceptor promotes the recruitment of AXIN1 to LRP5, stabilizing beta-catenin/CTNNB1 and activating TCF/LEF-mediated transcriptional programs. Acts as a coreceptor for non-Wnt proteins, such as norrin/NDP. Binding of norrin/NDP to frizzled 4/FZD4-LRP5 receptor complex triggers beta-catenin/CTNNB1-dependent signaling known to be required for retinal vascular development. Plays a role in controlling postnatal vascular regression in retina via macrophage-induced endothelial cell apoptosis (By similarity).

Drugs by highest clinical status
Phase 1: BI 905681; BI 905677
